Gene set: HEK 293 T-rex
Species: Homo sapiens
Database: Enrichr library NCI-60 Cancer Cell Lines
Set type: genes highly expressed in a cancer cell line relative to other lines
Resource: http://biogps.org/downloads/

Genes (773):
ABCD4, ABHD8, ACAA2, ACACB, ACADS, ACE, ACKR4, ACOT11, ACOX1, ACTN3, ADAM20, ADAM22, ADAM5, ADAMTS1, ADAMTS13, ADAMTS20, ADAMTS7, ADAMTS8, ADCK2, ADGRB1, AEN, AGAP2, AGBL5, AGER, AGPAT2,
AIPL1, AIRE, AK2, AKAP1, ALDH18A1, ALDH1B1, ALDOB, AMOT, AMPD3, ANGPTL7, ANKMY1, ANP32CP, AP1B1, APBB2, APOF, AQP7, ARHGAP1, ARHGAP19, ARHGAP6, ARHGEF4, ARSD, ARSF, ART1, ASB6, ASIC1,
ATP2A2, ATP6V1D, AURKA, AVPR1A, B3GAT1, B4GALT1, BARX2, BAZ2A, BCLAF1, BCO1, BCORL1, BFSP2, BICDL1, BRD8, BRF1, BRINP2, BTNL2, BUB3, C10orf95, C1orf35, C1QBP, C22orf31, C5AR2, CA2, CA7,
CAB39L, CACNA1A, CACNA1S, CACNB2, CACNG1, CACNG5, CAMK1, CAMK1G, CAMK2A, CAMK2B, CAND1, CARD10, CASP9, CASZ1, CCDC181, CCDC7, CCDC70, CCHCR1, CCIN, CCL27, CCL7, CCN6, CCNT2, CD300A, CDC27,
CDHR5, CDK1, CDK13, CDSN, CEACAM21, CEACAM3, CEACAM5, CELA2A, CELF2, CEP152, CEP162, CEP290, CER1, CETN1, CHAF1A, CHAF1B, CHIA, CHRNA10, CHRNA2, CHRNB2, CHRNE, CHRNG, CHTOP, CHUK, CIRSR,
CKB, CKM, CLEC4M, CLEC5A, CNGB1, CNIH4, CNOT2, COCH, COL1A1, COL4A3, COL8A2, COX15, CPLANE2, CRP, CRTAC1, CRYBA4, CRYBB2P1, CSH2, CSNK1G2, CSRP2, CTIF, CTNNA1, CUL9, CWF19L1, CYP2A6,
CYP2A7P1, CYP2B7P, CYP2E1, CYP2W1, CYP46A1, DBR1, DDRGK1, DDX21, DDX3X, DDX46, DDX49, DEFA4, DEFA6, DES, DFFB, DGCR5, DGCR8, DHFR, DHX30, DHX9, DIAPH2-AS1, DIO2, DNAAF1, DNAH3, DNAI1,
DNAJC1, DNAJC7, DOP1A, DPEP3, DPH5, DRC4, DRD1, DRD2, DSC3, DSCC1, DTNA, DTX3, DUSP1, DYNC2I1, E2F2, ECPAS, EDA, EDRF1, EEF2, EFNB1, EFNB3, EIF1AX, EIF4E2, ELOB, EMID1,
ENGASE, ENTREP3, EPHA1, EPHB3, ERAP1, ERN2, ERP44, ESRRB, EWSR1, EXOC7, EXOG, EXOSC10, EXOSC2, FAAP24, FAIM, FAM186A, FAM215A, FAM76A, FANCI, FANCL, FARSA, FAXDC2, FBP2, FBXW10B, FCGR2C,
FFAR2, FGFR2, FKBP6, FLCN, FLJ42627, FLT3LG, FMR1, FPR3, FRAT2, FUS, FZR1, GABPA, GADD45GIP1, GAPVD1, GART, GDNF, GEMIN4, GH1, GHRHR, GJD2, GK, GK2, GK3, GLB1L2, GLMN,
GLP1R, GLRX3, GLUL, GNAT2, GPLD1, GPR27, GPR45, GPR50, GPR63, GPR68, GPR75, GPRC5D, GRIK1, GRK6, GRM4, GRM6, GSK3A, GSTM5, GTF3C5, GTPBP4, GUCA1B, GUCY1B2, GYPB, GYS2, H2AC25,
H4C13, HAB1, HACD3, HCG26, HCN2, HDAC11, HEATR1, HES2, HEY1, HFE, HIF3A, HLA-DRB4, HMG20B, HMGCS1, HMHB1, HNF1A, HNF4A, HNRNPA3P1, HNRNPC, HNRNPM, HNRNPR, HNRNPU, HOXA10, HOXA11, HOXA5,
HOXC5, HOXD1, HRH3, HSF2, HSPA14, ICOSLG, ID4, IDE, IDI1, IGL, IGSF6, IGSF9B, IKZF5, IL12RB1, IL13, IL17RC, IL27RA, IL33R, IL9R, ILF3, ILKAP, INE1, INSIG1, INTS15, INTS7,
IP6K1, IQCK, IREB2, IRF5, IRGQ, IRS4, JAK3, KANK1, KCNA1, KCNE1, KCNIP2, KCNJ14, KDM6A, KDM8, KHK, KIF11, KIF20B, KIR2DL1, KLF12, KLHL1, KLHL18, KLHL23, KLK13, KLK15, KLK5,
KNOP1, KRT3, KRT31, KRT9, KRTAP2-4, KRTAP4-7, LCOR, LDHAL6B, LDHC, LDLRAD4, LECT2, LEMD3, LGALS14, LILRA2, LILRB4, LLGL1, LMNB1, LOC100130331, LOC100287025, LOC100288640, LOC157562, LOC222070, LOC285830, LOC51145, LOC652147,
LORICRIN, LOXL3, LRP3, LRRC14, LRRN2, LSM14A, LTBP4, LY6G6C, LY6G6D, LYRM9, LYVE1, MAG, MAGI1, MAGIX, MAGOH, MAN2A2, MAP1LC3C, MAP2K5, MAP3K13, MAPK8IP3, MASP2, MATN1, MATN4, MATR3, MBD2,
MC3R, MCM10, MCM3AP, MCM4, MDC1, MECP2, MED14, MED27, MEGF6, METTL5, MIER2, MOB4, MOCS1, MOGAT2, MON2, MRPL20, MRPL28, MRPS12, MS4A6A, MSL3, MT3, MTAP, MTF2, MTG1, MTM1,
MTR, MTUS2, MYF6, MYH6, MYO1B, MYRF, MYT1, N4BP2L1, NAA10, NACA2, NAT8B, NCBP1, NCDN, NCKIPSD, NCOR2, NCR1, NDST4, NDUFAF4, NDUFB7, NEIL1, NENF, NHLRC2, NIPSNAP3B, NKRF, NLRP3,
NMUR1, NOLC1, NONO, NOP56, NOS1AP, NOVA2, NPTXR, NR1I3, NR6A1, NRG1, NUDCD3, NUP133, NUP155, NUP188, NUP214, NUP42, NUP88, ODAD2, OLIG2, ONECUT2, OR10J1, OR2H2, OR6A2, OR7A10, OSM,
PARG, PARPBP, PART1, PARVA, PAX3, PAX7, PCDHB17P, PCDHGA8, PCNX2, PCSK6, PDCD4, PDCD5, PDHA2, PDLIM4, PDX1, PFKFB2, PFKL, PGAM2, PGK2, PGLYRP1, PHF7, PHKG1, PHLDB1, PIGR, PIN4,
PITX2, PIWIL2, PKD2L1, PKNOX1, PLA2G10, PLCH1, PLEKHJ1, PLN, PMAIP1, PMCH, PMPCA, PNMT, PNPO, POFUT1, POLR1B, POM121L9P, POMC, POMT2, POU2F3, PPIL2, PPP2CB, PPP2R5D, PRAMEF12, PRB3, PRDM10,
PRDM13, PRDM2, PRDM4, PRDX2, PRKG1, PRLH, PRM1, PRPF38B, PRPS2, PRSS50, PRY, PSD, PSMA2, PSMB2, PSTPIP2, PTBP1, PTGER3, PTGIR, PTH1R, PTPN21, PTPRJ, PUS7L, PWP2, QTGAL, RAB40B,
RAB9A, RAD51AP1, RAD52, RADX, RANBP17, RARB, RASGRP2, RBBP6, RBBP7, RBFOX1, RBM22, RBM26, RBM34, RERE, REXO4, RFC2, RFX2, RFX3, RGS11, RGS12, RHD, RHOT2, RIC3, RIN3, RLN2,
RNASE3, RNASEL, RND2, RNF126, RNF17, RNF6, RO60, RPAIN, RPL10, RPL23AP32, RPL29, RPP30, RPS10P5, RPS14, RPS17P5, RPS4X, RRP1, RRP12, RRP1B, RXFP3, SAFB, SAFB2, SAG, SAP30L-AS1, SARM1,
SART3, SBF1, SCAND2P, SCGB2A2, SCIN, SCLY, SCML2, SCO2, SDHAF1, SEC23IP, SEMA6D, SEPHS1, SERBP1, SETDB1, SF3A3, SF3B3, SFSWAP, SFXN1, SHLD2, SIGLEC1, SIRT1, SIRT3, SKIL, SKP2, SLC12A4,
SLC16A8, SLC17A4, SLC17A7, SLC18A2, SLC24A2, SLC4A10, SLC4A1AP, SLC6A1, SLC6A11, SLC6A2, SLC6A3, SLC7A9, SLK, SMARCAL1, SMC3, SMG7-AS1, SMNDC1, SNAPC4, SNRPB, SNRPD1, SNTB2, SON, SOX2, SP4, SPAG6,
SPEN, SPG21, SPTB, SRRT, SRSF11, SRSF3, SRSF7, SSB, SSX2IP, STUM, SUB1, TAAR5, TAF5, TASOR2, TAT, TBC1D8, TBCD, TBCE, TBL1Y, TBX10, TBX2, TBX6, TCL6, TCOF1, TDG,
TDRKH, TELO2, TERF1, TFAM, TGM4, THAP3, THOC2, THOP1, THRB, TLE6, TLX1, TLX3, TMEM11, TMEM161A, TMEM63A, TMEM97, TMX4, TNFRSF25, TNKS, TOP3A, TOR1A, TP53I11, TPP1, TRA, TRAF3IP2,
TRD, TRIM10, TRIM29, TRIM45, TRIM49, TRMT1L, TRMT2A, TRMU, TRPA1, TSC2, TSGA10, TSHB, TSPYL1, TSR3, TTC12, TTC13, TTLL4, TUBA4B, TUBB1, TUBGCP2, TULP2, TXLNG, UBAP2L, UBB, UBE2G2,
UBOX5, UBQLN2, UCP3, ULK4, UNC45A, USP19, USP27X, USP46, USP9X, UTF1, VARS1, VPS9D1, VSX1, WAPL, WDR11, WDR18, WDR48, WDR62, WDR73, WIPI2, WIZ, WNT3, XIST, XRCC1, YIPF4,
YTHDC2, ZBTB14, ZCCHC10, ZFTRAF1, ZFYVE9, ZMAT5, ZMYND10, ZNF146, ZNF197, ZNF205, ZNF205-AS1, ZNF227, ZNF236, ZNF302, ZNF337, ZNF440, ZNF576, ZNF711, ZNF783, ZNF839, ZNRF4, ZP2, ZZEF1
